# PMC8686545-13046 2021 2210 MOESM4 ESM.xlsx-NEK2-sensitive Skipped Exons-Unnamed 4 NEK2

Organism: Homo sapiens
Source: Enrichr library Rummagene kinases
Set type: gene sets mined from supplementary tables of open-access papers
Resource: https://rummagene.com/

Genes (31):
- DYNC1I2 (dynein cytoplasmic 1 intermediate chain 2)
- MAST2 (microtubule associated serine/threonine kinase 2)
- HYCC1 (hyccin PI4KA lipid kinase complex subunit 1)
- NIN (ninein)
- ERBIN (erbb2 interacting protein)
- DOCK7 (dedicator of cytokinesis 7)
- ITGA6 (integrin subunit alpha 6)
- SUCO (SUN domain containing ossification factor)
- PLOD2 (procollagen-lysine,2-oxoglutarate 5-dioxygenase 2)
- NUMB (NUMB endocytic adaptor protein)
- TSC2 (TSC complex subunit 2)
- LRRFIP2 (LRR binding FLII interacting protein 2)
- OSBPL8 (oxysterol binding protein like 8)
- DEPDC1 (DEP domain containing 1)
- RAI14 (retinoic acid induced 14)
- SREBF1 (sterol regulatory element binding transcription factor 1)
- DIAPH1 (diaphanous related formin 1)
- SLMAP (sarcolemma associated protein)
- APBB2 (amyloid beta precursor protein binding family B member 2)
- FLNB (filamin B)
- GOLIM4 (golgi integral membrane protein 4)
- EXOC1 (exocyst complex component 1)
- ADD3 (adducin 3)
- NAV2 (neuron navigator 2)
- PRPF3 (pre-mRNA processing factor 3)
- SORBS1 (sorbin and SH3 domain containing 1)
- MYO18A (myosin XVIIIA)
- TJP1 (tight junction protein 1)
- TBC1D23 (TBC1 domain family member 23)
- MACF1 (microtubule actin crosslinking factor 1)
- NF2 (NF2, moesin-ezrin-radixin like (MERLIN) tumor suppressor)

Study: PMC8686545
